regulation of protein lipidation
Homo sapiens, Gene Ontology annotations

Any process that modulates the frequency, rate or extent of protein lipidation.

Identifier: GO:1903059
Synonyms: regulation of lipid:protein modification; regulation of protein amino acid lipidation
Parent terms: is a regulation of macromolecule biosynthetic process; is a regulation of protein modification process; is a regulation of lipoprotein metabolic process
Regulates: regulates protein lipidation
Child terms with annotated genes: regulation of N-terminal protein palmitoylation (1); negative regulation of protein lipidation (1); positive regulation of protein lipidation (4)
Aspect: biological process
Evidence codes: IDA direct assay; IMP mutant phenotype

Genes annotated directly (5):
- RB1CC1 (RB1 inducible coiled-coil 1): involved in, IDA PMID:19225151
- ULK1 (unc-51 like autophagy activating kinase 1): involved in, IDA PMID:19225151
- RABL3 (RAB, member of RAS oncogene family like 3): involved in, IMP PMID:31406347
- ATG13 (autophagy related 13): involved in, IDA PMID:19225151
- ATG101 (autophagy related 101): involved in, IDA PMID:19225151

Complexes and other annotated entities (1):
- ULK1-ATG13-RB1CC1-ATG101 autophagy initiation complex: involved in, IDA PMID:19225151

Further genes annotated to more specific terms (5):
RAB3GAP2 RAB3GAP1 HHATL SVIP PIK3C3
